Senior-Loken syndrome 9
Xenopus tropicalis, Alliance of Genome Resources disease annotations

A Senior-Loken syndrome characterized by early-onset nephronophthisis and pigmentary retinopathy that has material basis in homozygous or compound heterozygous mutation in the TRAF3IP1 gene on chromosome 2q37.

Identifier: DOID:0061283
Synonyms: SLSN9; TRAF3IP1-RELATED CONDITION; TRAF3IP1-RELATED DISORDERS
Parent terms: is a Senior-Loken syndrome
Evidence codes: IEA electronic annotation

Associated genes (1):
- itf54 (intraflagellar transport 54): implicated via orthology, IEA based on IFT54 (Hsa)
